PMC10094755__F6
Homo sapiens, Harmonizome dataset PFOCR Pathway Figure Associations 2024

Metabolic pathway of 17Beta-estradiol biosynthesis (Pathway Figure Optical Character Recognition, )

Study: PMC10094755
Link: https://pfocr.wikipathways.org/figures/PMC10094755__F6.html
Set type: pathway
Association: protein-pathway associations extracted from figures in published literature
Measurement: association by literature curation

Genes (8):
- CYP11A1 (cytochrome P450 family 11 subfamily A member 1)
- CYP19A1 (cytochrome P450 family 19 subfamily A member 1)
- HSD17B1 (hydroxysteroid 17-beta dehydrogenase 1)
- HSD17B2 (hydroxysteroid 17-beta dehydrogenase 2)
- HSD3B1 (hydroxy-delta-5-steroid dehydrogenase, 3 beta- and steroid delta-isomerase 1)
- HSD3B2 (hydroxy-delta-5-steroid dehydrogenase, 3 beta- and steroid delta-isomerase 2)
- SRD5A1 (steroid 5 alpha-reductase 1)
- STAR (steroidogenic acute regulatory protein)
